GO term: mitotic DNA replication initiation
Species: Caenorhabditis elegans
Database: Gene Ontology annotations
Description: Any DNA replication initiation involved in mitotic cell cycle DNA replication.
Identifier: GO:1902975
Synonyms: DNA replication initiation involved in mitotic cell cycle DNA replication
Parent terms: is a nuclear cell cycle DNA replication initiation; is a mitotic cell cycle process; part of mitotic DNA replication
Aspect: biological process
Evidence codes: IBA biological aspect of ancestor; IEA electronic annotation

Genes annotated directly (4):
- mcm-3 (DNA replication licensing factor MCM3): involved in, IBA
- mcm-4 (DNA replication licensing factor mcm-4): involved in, IBA
- mcm-2 (DNA replication licensing factor MCM2): involved in, IBA
- pola-1 (DNA polymerase): involved in, IEA
